Organism: Homo sapiens
Source: Enrichr library Virus-Host PPI P-HIPSTer 2020
Set type: human proteins that interact, or are predicted to interact, with a virus or viral protein
Resource: http://phipster.org/

Genes (307):
MAPK3, LRRK1, CASKIN1, CDKN2A, DCLK1, TESK2, TNKS2, ASB16, PRKACG, Q5T2P9, ANK2, PAK3, SFN, UBD, NRBP2, A8MYG8, PKN2, ANKRD54, PPP1R12C, TUBB4A, NFKBIB, ANKS1B, HACE1, CDKL1, ERBB3,
USH1G, ANKFY1, PRICKLE1, VARS1, ANKRD60, KDM1A, MAST1, STAT1, PPP1R27, ANKDD1B, CLPB, ANKRD30A, PPP1R13B, ANKRD33B, ASB3, ASB2, ASB7, POTEA, RELA, ANKRD2, TRANK1, MIB2, ANK3, MAPK1, CDKN2B,
ZDHHC17, POTEJ, CDK2, UBC, CAMTA1, ANKRD37, ANKMY1, ANKAR, ANKS4B, ANKRD13C, ANK1, RNASEL, TUBA1C, ASB4, PSKH1, TNKS, ASB13, NOTCH1, ZDHHC13, NFKBIA, MASTL, CAMTA2, ERBB2, KANK4, CASP9,
ASB11, PRKCD, ANKRD49, ASB18, PRKCI, ANKS1A, PRKCH, YWHAE, TRPC1, ANKRD30B, GRK5, ANKRD34A, GSK3B, CSNK1A1, HECTD1, CASP7, CTTNBP2, POTEF, DZANK1, STKLD1, BCORL1, TP53, KANK3, ERBB4, ASB1,
OSBPL1A, ANKRD28, HSPA4, GABPB2, RAI14, TRPA1, ANKZF1, ANKRD31, ANKRD29, POTEH, ANKRD36C, DAPK1, CDK1, PRKG1, GIT2, MIB1, ESR1, EGFR, FEM1C, IRAK2, ANKRD63, KANK2, CASKIN2, ANKRD20A2P, ANKS3,
ANKRD26P1, ASB10, PPP1R12A, CDK6, MELK, ILK, FANK1, ANKRD55, YWHAG, TUBA1B, ANKRD20A1, ANKRD61, ANKRD24, AURKC, YWHAH, A8MQB9, APP, BARD1, NOTCH2, ANKRD23, ANKRD7, TUBB4B, PRKACA, PRKCA, ANKRD52,
YWHAQ, PDPK2P, PLK2, STK25, PPP1R16B, PRKACB, PSMD10, POTEB, ANKMY2, TRIB3, LATS1, SRC, TEX14, MYLK3, ANKRD10, ASZ1, NFKB1, ANKIB1, ABTB2, NFKB2, PAK1, MYO16, SRPK2, TNNI3K, PHKG2,
AKT3, MAP3K13, PAK6, ANKRD6, TLK1, GRK2, POTEE, CLIP3, BCOR, ASB12, POTEG, RIPK4, MAST4, YWHAB, ANKHD1, TUBB2A, ACBD6, ANKRD17, CDKN2D, ANKRD65, ASB5, TTBK1, CLK2, ACAP3, CASP1,
ANKRD27, NRARP, INVS, FEM1B, ANKRD20A3P, CASP8, AGAP2, ANKRD13B, ESPNL, NFKBID, NOTCH3, ANKEF1, FEM1A, ANKRD42, ANKRD30BL, EHMT2, ANKRD19P, DGKZ, CSNK1E, ANKRD40, ASB9, SOWAHD, ANKLE2, ANKRD35, ANKRD20A5P,
POTEI, ANKS6, ASB15, AGAP3, AGAP5, PPP1R12B, ANKRD34B, ANKRD36B, SLF1, GPANK1, ASB8, STYK1, TUBB6, ACAP2, GRB2, ANKRD50, CTNNB1, POTEM, ANKRA2, BRCA1, TUBA1A, ANKK1, TRPC5, YWHAZ, PIM2,
LRRK2, CDK4, PLK4, ANKRD20A8P, DCLK3, RPS6KA1, TUBB2B, PRKAA1, ESPN, AGAP7P, KIDINS220, SOWAHC, ABTB3, ANKRD26, ANKRD66, PLK1, PLA2G6, BAG3, ACAP1, ANKRD53, ANKRD13A, ANKRD36, NUDT12, TONSL, AGAP1,
ANKRD20A4P, GRK1, ANKDD1A, ANKRD33, ASB14, AURKA, CASP3, NOTCH4, ANKRD16, ANKRD34C, STAT3, AGAP4, PPP1R16A, TUBB8, UACA, TANC1, ASB6, TRIM28, TUBA4A, ANKRD9, POTED, CAMK2D, ANKRD22, ANKRD44, TANC2,
ASPG, GABPB1, TNIK, ANKRD18B, ANKLE1, PAK5, MTPN

Gene set: Horsepox virus HSPV011a
